Organism: Drosophila melanogaster
Source: Gene Ontology annotations
Aspect: biological process
Evidence codes: IBA biological aspect of ancestor; IMP mutant phenotype

Genes annotated directly (3):
- Snapin (SNAP associated protein): involved in, IBA
- Wdr24 (WD repeat domain 24): involved in, IMP PMID:27166823
- VhaSFD (Vacuolar H[+]-ATPase SFD subunit): involved in, IMP PMID:29066608; IBA

GO term: lysosomal lumen acidification
Any process that reduces the pH of the lysosomal lumen, corresponding to an increase in hydrogen ion concentration.
Identifier: GO:0007042
Synonyms: lysosome pH reduction
Parent terms: is a vacuolar acidification
